Organism: Homo sapiens
Source: miEAA, miRTarBase mature

microRNAs (94):
- hsa-miR-1910-3p
- hsa-miR-93-5p
- hsa-miR-301b-3p
- hsa-miR-181a-5p
- hsa-miR-570-3p
- hsa-miR-383-3p
- hsa-miR-106a-5p
- hsa-miR-106b-5p
- hsa-miR-4295
- hsa-miR-526b-3p
- hsa-miR-4708-5p
- hsa-miR-19a-3p
- hsa-miR-19b-3p
- hsa-miR-6892-3p
- hsa-miR-24-3p
- hsa-miR-20b-5p
- hsa-miR-4652-3p
- hsa-miR-3178
- hsa-miR-558
- hsa-miR-548aw
- hsa-miR-650
- hsa-miR-342-3p
- hsa-miR-20a-3p
- hsa-miR-3160-3p
- hsa-miR-5091
- hsa-miR-3612
- hsa-miR-642a-5p
- hsa-miR-5739
- hsa-miR-4466
- hsa-miR-455-3p
- hsa-miR-4766-5p
- hsa-miR-301a-3p
- hsa-miR-6822-3p
- hsa-miR-5196-3p
- hsa-miR-7977
- hsa-miR-1247-3p
- hsa-miR-548an
- hsa-miR-3666
- hsa-miR-760
- hsa-miR-8057
- hsa-miR-519d-3p
- hsa-miR-4487
- hsa-miR-4257
- hsa-miR-4770
- hsa-miR-548x-5p
- hsa-miR-302f
- hsa-miR-377-5p
- hsa-miR-132-3p
- hsa-miR-651-3p
- hsa-miR-548f-5p
- hsa-miR-33a-5p
- hsa-miR-519c-3p
- hsa-miR-17-5p
- hsa-miR-6088
- hsa-miR-367-5p
- hsa-miR-130a-3p
- hsa-miR-15b-5p
- hsa-miR-454-3p
- hsa-miR-130b-3p
- hsa-miR-548g-5p
- hsa-miR-519a-3p
- hsa-miR-124-3p
- hsa-miR-143-3p
- hsa-miR-219b-3p
- hsa-miR-3613-3p
- hsa-miR-520h
- hsa-miR-2467-3p
- hsa-miR-1267
- hsa-miR-4786-5p
- hsa-miR-1228-3p
- hsa-miR-548aj-5p
- hsa-miR-4722-5p
- hsa-miR-33b-5p
- hsa-miR-4778-5p
- hsa-miR-520g-3p
- hsa-miR-16-5p
- hsa-miR-4793-5p
- hsa-miR-3674
- hsa-miR-6511a-5p
- hsa-miR-218-5p
- hsa-miR-20a-5p
- hsa-miR-1236-3p
- hsa-miR-1827
- hsa-miR-519b-3p
- hsa-miR-548l
- hsa-miR-675-5p
- hsa-miR-6086
- hsa-miR-2276-5p
- hsa-miR-6499-3p
- hsa-miR-1468-3p
- hsa-miR-3140-5p
- hsa-miR-6516-5p
- hsa-miR-4768-3p
- hsa-miR-4284

microRNA set: ATP6V0E1
